GO term: succinyl-CoA:3-oxo-acid CoA-transferase activity
Species: Dictyostelium discoideum
Database: Gene Ontology annotations
Description: Catalysis of the reaction: succinyl-CoA + a 3-oxo acid = succinate + a 3-oxo-acyl-CoA.
Identifier: GO:0008260
Synonyms: 3-oxoacid CoA-transferase activity; Succinyl-CoA:3-ketoacid-CoA transferase
Parent terms: is a CoA-transferase activity
Aspect: molecular function
Evidence codes: IBA biological aspect of ancestor; IEA electronic annotation; ISS sequence or structural similarity

Genes annotated directly (1):
- oxct (3-oxoacid CoA-transferase): enables, IEA; ISS; IBA
